Organism: Gallus gallus
Source: Gene Ontology annotations
Aspect: molecular function
Evidence codes: IBA biological aspect of ancestor; IEA electronic annotation

Genes annotated directly (2):
- CLTCL1 (clathrin, heavy chain-like 1): enables, IEA; IBA
- CLTC: enables, IEA; IBA

Genes annotated directly: enables, IEA (4):
HIP1R, HIP1, NSG1, HMP19

GO term: clathrin light chain binding
Binding to a clathrin light chain.
Identifier: GO:0032051
Parent terms: is a clathrin binding
